Organism: Homo sapiens
Source: Harmonizome dataset DisGeNET Gene-Disease Associations
Set type: disease
Association: gene-disease associations curated from genetic association studies
Measurement: genetic association by data aggregation from genome-wide association and other genetic association studies

Genes (16):
AR, BGLAP, BRD2, CYP17A1, FOXA3, FOXO3, HSD3B2, IGF1, IL6, INHA, LHB, MAP6, POMC, POR, SHBG, TNFSF13B

Set: Deficiency Of Testosterone Biosynthesis
Link: https://www.disgenet.org/browser/0/1/0/C0342527
